# regulation of postsynaptic membrane neurotransmitter receptor levels

Organism: Caenorhabditis elegans
Source: Gene Ontology annotations
Aspect: biological process
Evidence codes: IBA biological aspect of ancestor

Any process that regulates the the local concentration of neurotransmitter receptor at the postsynaptic membrane.

Genes annotated directly (1):
- dlg-1 (Disks large homolog 1): involved in, IBA

Further genes annotated to more specific terms (1):
- stg-1 (STarGazin (mammalian calcium channel) homolog)

Identifier: GO:0099072
Parent terms: is a regulation of biological quality
Child terms with annotated genes: postsynaptic neurotransmitter receptor diffusion trapping (1)
